Organism: Mus musculus
Source: miEAA, MNDR precursor

microRNAs (1):
- mmu-mir-146a

microRNA set: Renal cell carcinoma
